nucleotide transmembrane transporter activity
Saccharomyces cerevisiae S288C, Gene Ontology annotations

Enables the transfer of a nucleotide, any compound consisting of a nucleoside that is esterified with (ortho)phosphate, from one side of a membrane to the other.

Identifier: GO:0015215
Parent terms: is a organophosphate ester transmembrane transporter activity; is a nucleobase-containing compound transmembrane transporter activity
Child terms with annotated genes: purine nucleotide transmembrane transporter activity (11); pyrimidine nucleotide transmembrane transporter activity (1); FAD transmembrane transporter activity (5)
Aspect: molecular function
Evidence codes: IEA electronic annotation

Genes annotated directly (1):
- FLX1 (flavin adenine dinucleotide transporter FLX1): enables, IEA

Further genes annotated to more specific terms (16):
- AAC1 (ADP/ATP carrier protein AAC1)
- AAC3 (ADP/ATP carrier protein AAC3)
- ANT1 (Ant1p)
- FLC1 (flavin adenine dinucleotide transporter)
- FLC2 (flavin adenine dinucleotide transporter FLC2)
- FLC3 (putative flavin adenine dinucleotide transporter)
- GGC1 (Ggc1p)
- MRX21 (Mrx21p)
- ODC1 (mitochondrial 2-oxodicarboxylate carrier)
- ODC2 (mitochondrial 2-oxodicarboxylate carrier)
- PET9 (ADP/ATP carrier protein PET9)
- RIM2 (Rim2p)
- SAL1 (Ca(2+)-binding ATP:ADP antiporter SAL1)
- YEA6 (NAD+ transporter)
- YIA6 (NAD+ transporter)
- YOR365C (putative flavin adenine dinucleotide transporter)
